microRNA set: chloride channel complex
Species: Homo sapiens
Database: miEAA, miRPathDB GO Cellular component mature

microRNAs (1):
hsa-miR-6818-5p
